regulation of calcium ion-dependent exocytosis (GO:0017158)
Danio rerio, FishEnrichr library GO Biological Process 2018

Set type: genes annotated to a Gene Ontology biological process

Genes (40):
syt9b syt8 syt14a cacna1hb syt6b syt1a rims1b cacna1g si:ch211-266g18 syt15 rims4 syt5a syt6a syt11b syt1b syt7b sytl4 syt13 rims2b syt2a syt10 syt5b scamp5a syt9a syt14b
syt16 syt7a syt3 rims2a syt17 syt11a sytl5 sytl2b sytl3 syt4 cacna1ia sytl2a sytl1 rims3 cacna1ha
